Organism: Mus musculus (genes given as human orthologs)
Source: ChEA3, literature ChIP-seq library
Content: genes bound by the factor in one published ChIP-seq study

Putative targets (1685):
AARD, AARS1, ABCA1, ABCB5, ABCB6, ABCC4, ABCE1, ABCF3, ABCG2, ABT1, ACADVL, ACAP1, ACAT1, ACIN1, ACO2, ACOXL, ACP2, ACP6, ACSBG2, ACSL5, ACSS2, ACTB, ACTR10, ACTR2, ACTR3,
ACTRT3, ACYP1, ADAM23, ADAMTS10, ADAT1, ADGRE5, ADIPOR2, ADRB3, AEBP1, AFF1, AFMID, AFTPH, AGAP2, AGER, AGGF1, AGRP, AHDC1, AHSA1, AIF1, AIFM1, AIMP2, AKAP1, AKAP12, ALG13, ALG14,
ALG3, ALKBH2, ALOXE3, ALX1, ALX3, ALYREF, AMH, ANAPC10, ANAPC11, ANAPC5, ANKRD17, ANKRD34A, ANLN, ANO8, ANP32E, ANXA11, ANXA5, AP1S1, AP2A1, AP2B1, AP2M1, AP3S2, APBB2, APOBEC2, APOC1,
APOC2, APOE, AQR, ARF6, ARHGAP11A, ARHGAP12, ARHGAP19, ARHGAP9, ARHGEF17, ARID1A, ARID3B, ARID5B, ARIH1, ARIH2, ARL2, ARL5C, ARL6, ARL6IP1, ARL6IP5, ARL6IP6, ARPC2, ARPC5L, ARRDC3, ARX, ASF1B,
ASTE1, ASXL1, ATAD3A, ATF1, ATF6, ATF7IP, ATG16L1, ATG7, ATP11B, ATP13A1, ATP5F1A, ATP5F1B, ATP5MG, ATP6V0A2, ATP6V0D1, ATP6V1A, AURKA, AURKAIP1, AURKB, AUTS2, AXIN2, AXL, B4GALT6, BAG1, BARHL1,
BARHL2, BAZ1B, BAZ2A, BCAR1, BCAS2, BCAT2, BCKDHA, BCL11A, BCL2, BCL2L11, BCL6, BCL7B, BDH2, BDNF, BECN1, BEST1, BIN1, BIRC2, BIRC6, BLCAP, BLOC1S5, BLOC1S6, BLVRB, BNIP3L, BRD2,
BRD4, BRD8, BRIX1, BTF3L4, BTK, BUB1B, BUB3, C1QL4, C2CD2L, CABLES2, CACHD1, CADM4, CALM2, CALU, CAMK2N2, CAND2, CAPRIN1, CAPRIN2, CAPS2, CAPZA1, CARF, CASP3, CASP8AP2, CAST, CBFA2T2,
CBLL1, CBX1, CBX3, CBX4, CBX5, CBX7, CCDC106, CCDC14, CCDC28B, CCDC6, CCDC77, CCNB1, CCNB2, CCNB3, CCND1, CCND3, CCNG1, CCNL1, CCNL2, CCR4, CCT3, CCT5, CCT6B, CD22, CD24,
CD4, CD68, CD79A, CDC20, CDC23, CDC25C, CDC26, CDC42EP4, CDC50A, CDCA2, CDCA3, CDCA8, CDK12, CDK19, CDK2AP1, CDK5RAP2, CDK6, CDK7, CDK8, CDKL3, CDYL, CELSR2, CENATAC, CENPE, CENPH,
CENPL, CENPP, CENPT, CENPU, CENPV, CEP57, CEP68, CEP76, CEP97, CETN3, CFAP45, CHAF1B, CHCHD4, CHD4, CHD7, CHFR, CHMP2A, CHMP3, CHMP5, CHORDC1, CHRNA9, CHRNB1, CHSY1, CIT, CITED2,
CKAP2L, CKS1B, CKS2, CLCC1, CLDN14, CLK4, CLN5, CLP1, CLPTM1, CLTC, CMPK1, CMTM6, CNBP, CNN2, CNOT10, CNOT4, CNOT6L, CNTD1, CNTNAP2, CNTROB, COA3, COASY, COG4, COL16A1, COL27A1,
COMMD5, COPS5, COPS6, COPS7A, COX4I1, COX5A, COX6B2, COX7A2, CPSF3, CPT1A, CRBN, CREBL2, CRIPTO, CRK, CRLF1, CRTAP, CSDE1, CSPP1, CSTF1, CTDNEP1, CTNNA3, CTSS, CTXN1, CUBN, CUL4B,
CUL5, CUTA, CUX1, CUX2, CYP51A1, DAPK3, DARS2, DBF4, DBI, DBNL, DCAF11, DCAF8, DCLRE1C, DCTN5, DDB2, DDX19B, DDX21, DDX24, DDX28, DDX39A, DDX3Y, DECR1, DENND1B, DENND2C, DEPDC1,
DERA, DET1, DGKA, DHODH, DHRS3, DHX35, DHX36, DHX9, DIDO1, DIP2B, DIS3, DIXDC1, DKK1, DLGAP5, DLL3, DMRT2, DMRTA2, DMTF1, DNAJA1, DNAJA2, DNAJB13, DNAJB14, DNAJB6, DNAJC10, DNAJC14,
DNAJC4, DNAJC7, DNM1L, DNMT3A, DNTTIP1, DOHH, DPAGT1, DPF2, DPH7, DPPA2, DPPA4, DRC9, DROSHA, DSCR8, DSP, DTWD1, DUS2, DUSP12, DVL2, DYNC1LI1, DYNC2I2, E2F7, EAPP, ECHS1, ECT2,
EED, EEF1A1, EEF1G, EEF2, EFNA3, EFNA5, EFNB3, EID2, EIF1, EIF2AK1, EIF4A1, EIF4A2, EIF4ENIF1, ELAVL1, ELF1, ELOVL1, ELP1, EMC4, EMC8, EMP3, EMX1, EMX2, EMX2OS, ENAH, ENOPH1,
ENPP3, ENTPD3, EOMES, EP300, EPCAM, EPHA2, EPM2AIP1, EPOR, EPS15, ERAS, ERI1, ERN2, ESR2, ESRP2, ESX1, EXOSC10, EXOSC5, EXT2, EZH2, FANCD2, FANCG, FANCM, FASTKD4, FAU, FBXL18,
FBXL22, FBXO15, FBXO16, FBXO43, FBXO8, FBXW2, FEM1C, FFAR1, FFAR3, FGD1, FGD3, FGF11, FGF18, FGR, FKBP10, FKBP14, FKBP2, FKBP3, FKBP7, FKRP, FLAD1, FLII, FLOT1, FLRT3, FNBP4,
FNTA, FOXA2, FOXB1, FOXC1, FOXD3, FOXM1, FOXN2, FOXP3, FRAT1, FRG1, FTH1, FUBP3, FUZ, FYRD1, FZD5, FZR1, G3BP2, GAB1, GABARAP, GABPB2, GADD45B, GAL3ST4, GALK1, GALNT4, GANAB,
GANC, GART, GATA3, GATA6, GCLM, GCM1, GCN1, GCNT2, GDPD1, GEMIN2, GEMIN4, GEMIN6, GGCX, GGT7, GHRL, GLA, GLG1, GLI1, GLIS3, GLOD4, GMFB, GNA15, GNAS, GNAS-AS1, GNB3,
GNL3L, GOLGA1, GOLGA7, GOLT1B, GPBP1L1, GPN2, GPN3, GPR162, GPX1, GRB7, GRHL2, GRIN3B, GSG1, GSTA4, GSTP1, GSTT2, GSX1, GTF2A1, GTF2B, GTF2F2, GTPBP10, GTPBP3, GTSE1, GZF1, H1-2,
H1-3, H1-4, H1-5, H2AC1, H2AC11, H2AC12, H2AC13, H2AC20, H2AC21, H2AC4, H2AC6, H2AC7, H2AC8, H2AX, H2AZ1, H2AZ2, H2BC1, H2BC11, H2BC12, H2BC13, H2BC14, H2BC21, H2BC3, H2BC4, H2BC6,
H2BC7, H2BC8, H2BC9, H2BP2, H3-3A, H3-3B, H3C1, H3C10, H3C11, H3C2, H3C3, H3C4, H3C6, H3C7, H3C8, H4C1, H4C14, H4C2, H4C4, H4C6, H4C8, H4C9, H6PD, HACD2, HAS2,
HAT1, HAUS1, HBEGF, HDAC2, HDAC6, HDGF, HELB, HELLS, HEMK1, HEMK2, HERC1, HES1, HES7, HIF3A, HINFP, HINT1, HIP1R, HMBS, HMGB2, HMMR, HMX2, HNF1A, HNRNPA1, HNRNPA2B1, HNRNPA3,
HNRNPAB, HNRNPDL, HNRNPH1, HNRNPH2, HNRNPL, HNRNPUL1, HNRNPUL2, HORMAD1, HORMAD2, HOXA2, HOXA3, HOXA6, HOXA7, HOXA9, HOXD10, HOXD11, HOXD12, HOXD13, HOXD9, HS3ST2, HS3ST6, HSD17B1, HSD17B14, HSD17B6, HSP90AA1,
HSP90AB1, HSP90B1, HSPA1A, HSPA1L, HSPA8, HSPA9, HSPBAP1, HSPD1, HSPE1, HYAL1, HYAL2, IBTK, ID1, IDH1, IDH3B, IER5, IFITM1, IFITM2, IFITM3, IFT20, IFT52, IFT80, IGF2BP1, IGFBP2, IGFBP6,
IGH, IGK, IKZF3, IKZF4, IL17RD, IL1A, IL23A, IL6ST, ILF3, IMP3, IMPA2, INCENP, INHBE, INPP5F, INSIG1, INSM1, INTS10, INTS3, INTS4, INTS5, IPO7, IQCC, IQCE, IRF2, IRF9,
ISCU, ISG20L2, ITGB1BP1, IVNS1ABP, JAM2, JARID2, JPH2, JSRP1, KANK3, KARS1, KAT6A, KAT6B, KAT7, KATNA1, KATNAL2, KAZALD1, KCNA7, KCNAB3, KCND3, KCNIP2, KCNJ10, KCNJ2, KCNJ4, KCNK13, KCNK6,
KCNK9, KCNRG, KCTD11, KCTD13, KCTD9, KDELR3, KDM4C, KDM5A, KDM5B, KDM6B, KDM8, KDSR, KGD4, KHDRBS1, KIF11, KIF15, KIF17, KIF18A, KIF20A, KIF20B, KIF22, KIF23, KIF2C, KIF3B, KLF5,
KLF6, KLF7, KLF9, KLHDC4, KMT2B, KMT2C, KMT5A, KMT5C, KNDC1, KNL1, KNTC1, KPNA1, KPNA2, KRCC1, KRT15, KRT19, L1TD1, LAG3, LAGE3, LAMA1, LAMB2, LAMTOR3, LARGE1, LASP1, LBR,
LBX1, LCN2, LEFTY2, LENEP, LHX1, LHX5, LHX8, LHX9, LIFR, LIG3, LILRB3, LIN7B, LIPH, LLGL1, LMBR1, LMBRD2, LMF2, LMLN, LMNB2, LMTK1, LMX1B, LONRF3, LPCAT3, LRFN5, LRP1,
LRP5, LRRC2, LRRC40, LRRC58, LRRC8D, LRRIQ1, LSM2, LTA4H, LUZP1, LYRM7, M6PR, MADD, MAFB, MAN1B1, MANBAL, MAP2K7, MAP3K10, MAP4K4, MAPKBP1, MARCKS, MARS1, MARS2, MAT2A, MAT2B, MATR3,
MAX, MAZ, MBOAT1, MBOAT7, MCL1, MCM3, MCM7, MCOLN1, MDC1, MDM4, MDN1, MECOM, MED1, MED15, MED19, MED21, MED25, MED26, MED29, MEIG1, MEIS1, MEPCE, MEST, METTL15, METTL17,
METTL3, METTL4, MEX3C, MFRP, MFSD8, MGA, MGAT1, MGRN1, MID1IP1, MIEF2, MIF, MIR106B, MIR150, MIR15B, MIR16-2, MIR25, MIR301A, MIR335, MIR484, MIR93, MITD1, MIX23, MKRN1, MLC1, MLH1,
MLH3, MLLT10, MLLT11, MLX, MMAB, MMACHC, MNT, MOAP1, MOB1B, MOBP, MOG, MON2, MORC1, MORC3, MORF4L2, MOV10, MOV10L1, MPDU1, MPL, MPND, MRPL18, MRPL24, MRPL36, MRPL39, MRPL41,
MRPL45, MRPL49, MRPL51, MRPL57, MRPS18B, MRPS21, MRPS30, MSRB1, MSX1, MT1A, MT2A, MTERF1, MTF2, MTMR12, MTO1, MTOR, MTPN, MTSS1, MVK, MXD4, MYBL2, MYBPHL, MYCN, MYLIP, MYNN,
MYO1C, MYO5A, MYO9A, MZF1, NAA20, NAA50, NAA80, NAB2, NABP1, NABP2, NAGA, NAGLU, NANOG, NAT10, NAT14, NCAPD2, NCAPH2, NCLN, NDC80, NDE1, NDEL1, NDOR1, NDUFA6, NDUFA7, NDUFAF2,
NDUFS6, NEDD4, NEK11, NEK8, NEMF, NETO1, NEUROD1, NFATC3, NFATC4, NFE2, NFE2L3, NFKBIE, NFKBIZ, NFS1, NFX1, NFYA, NHP2, NICN1, NID2, NIPBL, NKIRAS2, NKX2-2, NKX2-3, NKX3-2, NMRAL1,
NNAT, NODAL, NOL11, NONO, NOP2, NOP56, NPAS2, NPAS3, NPB, NPM1, NR1H3, NR2E1, NR2F1, NR5A1, NRDC, NRF1, NRROS, NSMAF, NSUN4, NT5C3B, NT5DC2, NTNG1, NTRK2, NUCKS1, NUCLEOLIN,
NUDCD2, NUDCD3, NUDT19, NUDT9, NUF2, NUP107, NUP155, NUP160, NUP58, NUP85, NUSAP1, NUTF2, NXNL1, NXPH4, NXT1, NXT2, OCIAD1, ODF2L, OGN, OGT, OIP5, ORAI1, ORC2, ORMDL2, OSBPL5,
OTUD6B, OTX2, P3H3, PA2G4, PAIP2, PAIP2B, PAK4, PAN2, PANK2, PANX3, PAOX, PAQR5, PARP1, PARP4, PARP6, PARP9, PATJ, PAX2, PAX5, PAX6, PBRM1, PCBP1, PCDH10, PCDH19, PCDHG@,
PCDHGA1, PCDHGA10, PCDHGA11, PCDHGA2, PCDHGA3, PCDHGA4, PCDHGA5, PCDHGA6, PCDHGA7, PCDHGA8, PCDHGA9, PCDHGB1, PCDHGB2, PCDHGB4, PCDHGB5, PCDHGB6, PCDHGB7, PCGF2, PCK2, PCNA, PCNP, PCSK1N, PDCD11, PDCD5, PDCD7,
PDCL, PDE4A, PDE4C, PDE6A, PDE8A, PDGFC, PDLIM1, PDLIM2, PDXDC1, PEBP1, PEF1, PERP, PES1, PEX12, PEX13, PFAS, PGAP6, PGS1, PHACTR1, PHACTR4, PHC1, PHF1, PHF12, PHF20, PHF23,
PHF5A, PHKG2, PHYKPL, PIAS4, PIF1, PIGM, PIGQ, PIKFYVE, PIM1, PISD, PITPNC1, PKD1L3, PKM, PLA2G6, PLAA, PLAGL1, PLCD4, PLEKHA3, PLEKHG2, PLEKHG3, PLEKHO2, PLK1, PLXDC1, PLXNA3, PMEPA1,
PML, PMS2, PNLDC1, PNO1, PNPLA6, PNPLA7, POC1B, PODXL, POLA2, POLD2, POLH, POLN, POLR1A, POLR1F, POLR1H, POLR2G, POLR2J, POLR2K, POLR3A, POLR3GL, POMT1, POU4F2, PPCDC, PPIA, PPM1D,
PPM1M, PPP1R10, PPP1R11, PPP1R14A, PPP1R14B, PPP1R3F, PPP1R9A, PPP1R9B, PPP2R2A, PPP2R3C, PPP6R3, PRC1, PRDM14, PRDM16, PRDX1, PRDX6, PRIM1, PRIMPOL, PRKAG1, PROCR, PRP4K, PRPF3, PRPF39, PRPF4, PRPF40A,
PRPSAP1, PRR11, PRRC2A, PRUNE1, PSEN1, PSMA2, PSMA3, PSMA5, PSMB2, PSMB3, PSMC1, PSMC3IP, PSMD12, PSMD5, PSMG2, PSRC1, PTBP3, PTCD3, PTCH1, PTCRA, PTGES2, PTMS, PTP4A1, PTPN11, PTPN3,
PUS3, PXN, PYCR2, PYGO2, PYM1, QRICH2, QTRT2, RAB1A, RAB26, RAB27A, RAB33A, RAB34, RAB5A, RAB7A, RAB8A, RABEPK, RACGAP1, RAD1, RAD17, RAD23B, RAD51B, RAI14, RAMP2, RAN, RANBP9,
RANGAP1, RAP2A, RAP2B, RASA4, RASSF1, RASSF3, RBM15, RBM25, RBM27, RBM3, RBM39, RBMS2, RBMX, RBPJ, RC3H2, RCC1, RDH11, RDM1, RECQL, REEP3, RELT, RFC4, RFTN2, RFWD3, RFX5,
RHEB, RHOA, RHOF, RIF1, RLBP1, RLIM, RMND1, RMRP, RNASE4, RNASEH1, RNF111, RNF19B, RNF26, RNF31, RNF4, RNF41, RNF6, RNU11, RPL13A, RPL14, RPL23, RPL23A, RPL24, RPL3, RPL31,
RPL34, RPL35, RPL35A, RPL36A, RPL37A, RPL39, RPL41, RPL7L1, RPL8, RPP14, RPS11, RPS12, RPS14, RPS19, RPS21, RPS23, RPS24, RPS25, RPS26, RPS28, RPS8, RPS9, RPUSD2, RRM1, RRM2,
RSRC2, RSU1, RTKN, RUNDC3A, RUNX1, RUNX2, RUVBL1, S1PR4, SAC3D1, SAE1, SALL1, SALL2, SART3, SASS6, SCAF4, SCAMP1, SCAMP5, SCARA5, SCP2, SDF2, SEC13, SEC23A, SEC23IP, SEC24C, SECISBP2,
SEH1L, SELENBP1, SELENOK, SEMA4B, SEMA6A, SENP1, SENP3, SEPHS1, SERF2, SERPING1, SERTAD2, SERTAD3, SESN3, SET, SETX, SEZ6, SEZ6L2, SF3A1, SF3A2, SF3B1, SF3B3, SFI1, SFMBT2, SFN, SFPQ,
SFRP1, SGK1, SGO1, SGO2, SH3GL1, SHB, SHC1, SHMT1, SIAE, SIAH2, SIM1, SIM2, SIN3A, SIX2, SIX3, SKAP2, SKP2, SLC10A1, SLC10A3, SLC10A7, SLC12A9, SLC17A7, SLC22A20P, SLC23A3, SLC25A1,
SLC25A15, SLC25A40, SLC25A45, SLC26A2, SLC29A1, SLC30A6, SLC32A1, SLC34A3, SLC35B2, SLC35E1, SLC38A2, SLC38A4, SLC39A2, SLC39A5, SLC44A1, SLC49A4, SLC4A9, SLC7A3, SLC9A8, SLITRK5, SMARCD2, SMC2, SMC4, SMC5, SMC6,
SMG5, SMNDC1, SMPD4, SMTNL1, SMYD1, SNAPC2, SNHG3, SNN, SNORD32A, SNORD33, SNORD34, SNORD35A, SNORD35B, SNORD61, SNORD82, SNRNP70, SNRPA, SNRPD3, SNRPG, SNTB2, SNX11, SNX15, SNX2, SOAT2, SON,
SORBS3, SOS1, SOX12, SOX15, SOX2, SP1, SP9, SPAST, SPC25, SPIN1, SPINT2, SPP1, SPRED1, SPRED2, SPRY2, SPSB1, SPSB2, SPTLC2, SRFBP1, SRGAP2, SRM, SRRT, SRSF11, SRSF5, SRSF7,
SSBP1, SSBP3, SSC4D, STAB1, STARD4, STAT6, STC2, STIM1, STK38, STMN2, STOML1, STRA8, STRAP, STRN4, STX5, STYK1, SUCLG1, SUGT1, SULT2B1, SUPT6H, SVIL, SYCP3, SYF2, SYNGAP1, SYNGR1,
SYNPO2L, SYT7, SYVN1, TAF12, TAF13, TAF6L, TAF8, TAF9, TARS1, TBC1D8, TBL1XR1, TBL2, TBX1, TCAM1P, TCF4, TCP1, TDP1, TENM4, TERF1, TESK2, TEX11, TFB1M, TFDP1, TGIF1, THAP11,
THSD1, TIGD3, TIMM17B, TIMM44, TIMM9, TIPRL, TK1, TLCD1, TLE3, TM7SF2, TM7SF3, TM9SF2, TM9SF4, TMC2, TMC4, TMED10, TMED2, TMEM102, TMEM107, TMEM121B, TMEM126B, TMEM131, TMEM143, TMEM161B, TMEM168,
TMEM170A, TMEM177, TMEM39A, TMEM41B, TMEM43, TMEM50A, TMEM59, TMEM59L, TMEM67, TMEM69, TMEM79, TMEM87A, TMEM97, TMPO, TMX2, TNFAIP1, TNIK, TNKS2, TNNC2, TNPO1, TNPO2, TOMM40, TOP2A, TOP3B, TOX4,
TPI1, TPM4, TPX2, TRAF7, TRAPPC1, TRAPPC4, TRDMT1, TRIB1, TRIB3, TRIM13, TRIM2, TRIM23, TRIM28, TRIM41, TRIM45, TRIM68, TRIM7, TRIP6, TRIT1, TRMT10A, TRMT10C, TRNT1, TROAP, TSC22D1, TSC22D2,
TSEN34, TSGA10, TSHZ2, TSPAN31, TSPAN9, TSR2, TTC19, TTC27, TTC9B, TTC9C, TTR, TUBA1A, TUBA1B, TUBB2B, TUBB4B, TULP3, TUSC2, TUT1, TWF2, TXLNA, TXNDC11, TXNDC12, TXNIP, TXNL4A, TYW2,
UBA3, UBAC2, UBAP1, UBAP2L, UBB, UBC, UBE2B, UBE2C, UBE2L3, UBE2L6, UBE2M, UBL3, UBL4A, UBP1, UBR5, UCK2, UCP2, UCP3, UGGT2, UHRF2, UIMC1, UNC13D, UNCX, UNG, UNK,
UPB1, UPF3B, USP1, USP10, USP16, USP2, USP28, USP3, USP30, USP31, USP33, USP37, USP4, USP5, USP6NL, UTF1, UTP4, VARS1, VCP, VDAC1, VEGFB, VPREB1, VPS25, VPS29, VPS33B,
VPS36, VPS37D, VWA1, WBP2, WDR12, WDR13, WDR37, WDR4, WDR47, WDR70, WDR74, WDR82, WEE1, WNK1, WNK4, WRAP53, WSB2, WWOX, XKR5, XPO5, XRN2, YIPF6, YTHDC2, YTHDF3, YWHAG,
ZBED4, ZBTB11, ZBTB7B, ZC3H10, ZCCHC8, ZCWPW1, ZDHHC18, ZDHHC20, ZDHHC4, ZDHHC5, ZEB2, ZFAND2B, ZFHX2, ZFP28, ZFP36, ZFP36L1, ZFP42, ZFP57, ZFPM2, ZFR, ZFYVE26, ZIC1, ZIC2, ZIC4, ZIC5,
ZMAT3, ZMIZ1, ZMIZ2, ZMYM1, ZMYM3, ZNF250, ZNF830, ZNHIT2, ZPBP2, ZSCAN10

Experiment (factor, PMID, method, cell type, species): MYBL2 22936984 CHIPCHIP MESC MOUSE
